GO term: trans, trans-farnesyl diphosphate biosynthetic process
Species: Homo sapiens
Database: Gene Ontology annotations
Description: The chemical reactions and pathways resulting in the formation of 2-trans,6-trans-farnesyl diphosphate from prenyl diphosphate.
Identifier: GO:0045337
Synonyms: farnesyl diphosphate anabolism; farnesyl diphosphate biosynthesis; farnesyl diphosphate formation; farnesyl diphosphate synthesis
Parent terms: is a phospholipid biosynthetic process; is a terpenoid biosynthetic process; is a farnesyl diphosphate metabolic process; is a dimethylallyl diphosphate metabolic process
Aspect: biological process
Evidence codes: IBA biological aspect of ancestor; IEA electronic annotation

Genes annotated directly (2):
- FDPS (farnesyl diphosphate synthase): involved in, IBA; IEA
- GGPS1 (geranylgeranyl diphosphate synthase 1): involved in, IEA
